Organism: Homo sapiens
Source: Harmonizome dataset PID Pathways
Set type: pathway
Association: protein-pathway associations from curated pathways
Measurement: association by literature curation

Genes (23):
IKBKG, CHUK, CYLD, PRKCA, BCL10, MALT1, SSPOP, RAN, NFKBIA, BIRC2, XPO1, TNFRSF1A, NOD2, RIPK2, RELA, TNF, TRAF6, ERC1, UBE2D3, ATM, IKBKB, NFKB1, TNFAIP3

Gene set: Canonical NF-kappaB pathway
Link: http://public.ndexbio.org/#/network/7a1a9c3c-618f-11e5-8ac5-06603eb7f303
